# Ectopic pregnancy

Organism: Homo sapiens
Source: Enrichr library Rare Diseases GeneRIF ARCHS4 Predictions
Set type: genes associated with a disease
Resource: https://www.ncbi.nlm.nih.gov/gene/about-generif

Genes (200):
MVP, TNIP1, DHX58, FURIN, NFKB2, ARHGEF11, DRAM1, BACH1, FBRS, NOTCH2, AQP9, PRKCD, HELZ2, LAMP1, PPP1R18, GRAMD1A, B4GALT5, NDST1, GPR84, LITAF, SQOR, BCL6, HCAR2, AP5B1, TRIM25,
LIMK2, ITPKC, TAOK2, LILRB3, PLEKHO2, UNC93B1, LRP1, TRAF1, C5AR1, RAPGEF1, PLAUR, NUCB1, ECE1, OGFRL1, RXRA, TYMP, SECTM1, PICALM, EHBP1L1, TLR2, METRNL, MYH9, SLC15A3, NAMPT, OGFR,
UBE2Z, ZC3H12A, MMP14, EHD1, GK, NOD2, PIK3R5, TMEM63B, VASP, GRINA, KDM6B, EMILIN2, LASP1, TNFAIP2, MCL1, CHPF2, ANO6, TBC1D2B, SOCS3, IL1RN, LYN, ERGIC1, NFKB1, WDR1, GAA,
SUPT6H, FNDC3B, ITGAX, PIM3, LRP10, TRIP10, TLN1, ZNF710, ZDHHC5, CHMP4B, ABCD1, ANXA11, SIRPA, CXCL8, PLXNB2, MGAT1, SLC6A6, ADORA2A, ATP13A3, ISY1-RAB43, SDF4, EPAS1, PLEKHM2, ICAM1, SPSB1,
CTDSP1, CHST15, AMPD3, PDGFB, IL1B, PTGS2, TICAM1, PPARD, PILRA, FLII, N4BP1, CASP5, SLC43A2, APOL6, VPS37C, RIPK1, CXCL16, RELB, DSE, RAB35, TFE3, IL13RA1, GBP2, TMEM127, CANT1,
SBNO2, ARAP1, SOD2, NCF2, BCL3, SNX9, SLAMF7, CCR5, GAK, TLR8, KHNYN, GNAI2, PFKFB3, FOSL2, STX11, GRN, NECTIN2, DNM2, ATXN7L3, TNFRSF1A, ELF4, SRC, IGF2R, ARHGAP31, TMBIM1,
ZSWIM8, TLR4, IRAK2, ELL, IL27, DENND5A, HCK, CXCL3, UPF1, PSAP, MYO9B, STAT3, USP12, RAB5C, SEC61A1, MAFK, NINJ1, APH1A, CDC42BPB, TNS3, SPHK1, MINK1, RNF19B, PTPN1, FLVCR2,
IFNGR2, PACSIN2, NADK, MAPKAPK2, NIBAN2, GNB2, CCRL2, STK40, TNFRSF1B, ACSL1, MMP19, ARHGEF2, CEBPB, IER3, GNS, CD274, MOB3C, ABTB2, FCGRT, LILRB2, ADGRE2, TOM1, CTSZ, OSCAR, MAN2B1
